Disease: urinary tract obstruction
Species: Xenopus tropicalis
Database: Alliance of Genome Resources disease annotations
Identifier: DOID:5200
Synonyms: obstructive uropathy; urinary obstruction
Parent terms: is a urinary system disease
Child terms with annotated genes: ureteropelvic junction obstruction (4); hydronephrosis (12); urethral obstruction (23); bladder neck obstruction (16); ureteral obstruction (64)
Evidence codes: IEA electronic annotation

Associated genes (1):
- adamts1 (ADAM metallopeptidase with thrombospondin type 1 motif 1): implicated via orthology, IEA based on Adamts1 (Mmu)

Further genes annotated to more specific terms (89):
- abl1 (ABL proto-oncogene 1, non-receptor tyrosine kinase)
- ace (angiotensin I converting enzyme)
- adcy6 (adenylate cyclase 6)
- adm (adrenomedullin)
- adra1a (adrenoceptor alpha 1A)
- agt (angiotensinogen)
- akt1 (AKT serine/threonine kinase 1)
- arg1 (arginase 1)
- arg2 (arginase 2)
- avpr2 (arginine vasopressin receptor 2)
- b2m (beta-2-microglobulin)
- becn1 (beclin 1, autophagy related)
- bmp4 (bone morphogenetic protein 4)
- bnc2 (basonuclin zinc finger protein 2)
- casp1 (caspase 1)
- casp3.2 (caspase 3, gene 2)
- casp7 (caspase 7)
- casp9 (caspase 9)
- cat (catalase, gene 1)
- cat.2 (catalase, gene 2)
- cat.3 (catalase, gene 3)
- ccn2 (cellular communication network factor 2)
- cfl1 (cofilin 1 (non-muscle))
- col1a1 (collagen, type I, alpha 1)
- col1a2 (collagen type I alpha 2)
- col3a1 (collagen, type III, alpha 1 (Ehlers-Danlos syndrome type IV, autosomal dominant))
- cyp19a1 (cytochrome P450 family 19 subfamily A member 1)
- ddit3 (DNA damage inducible transcript 3)
- drd1 (dopamine receptor D1)
- edn1 (endothelin 1)
- eln1 (tropoelastin 1)
- fn1 (fibronectin 1)
- gfer (growth factor, augmenter of liver regeneration)
- gja1 (gap junction protein alpha 1)
- gja4 (gap junction protein alpha 4)
- gja4.2 (gap junction alpha 4 gene 2)
- gja5 (gap junction protein alpha 5)
- gjb2 (gap junction protein beta 2)
- hif1a (hypoxia inducible factor 1 subunit alpha)
- hsd11b2 (hydroxysteroid (11-beta) dehydrogenase 2)
- hspa5 (heat shock protein family A (Hsp70) member 5)
- htr2a (5-hydroxytryptamine (serotonin) receptor 2A, G protein-coupled)
- ifng (interferon gamma)
- il1b (interleukin 1 beta)
- irf1 (interferon regulatory factor 1)
- irf5 (interferon regulatory factor 5)
- keap1 (kelch like ECH associated protein 1)
- LOC100488536 (hepatitis A virus cellular receptor 1 homolog)
- LOC100494743 (intercellular adhesion molecule 5)
- LOC100494903 (intercellular adhesion molecule 5)
- LOC101731804 (collagenase 3-like)
- LOC101732468 (hepatitis A virus cellular receptor 1 homolog)
- LOC105946938 (interleukin-1 beta-like)
- LOC108644500 (intercellular adhesion molecule 3)
- LOC116408605 (interstitial collagenase-like)
- LOC116408897 (collagenase 3-like)
- LOC116408899 (collagenase 3-like)
- lum (lumican)
- mapk1 (mitogen-activated protein kinase 1)
- mmp7 (matrix metallopeptidase 7)
- mmp9.2 (matrix metallopeptidase 9 gene 2)
- mtor (mechanistic target of rapamycin kinase)
- ngf (nerve growth factor)
- nos1 (nitric oxide synthase 1)
- nos3 (nitric oxide synthase 3)
- nppa (natriuretic peptide A)
- nqo1 (NAD(P)H dehydrogenase, quinone 1)
- optn (optineurin)
- pak2 (p21 protein (Cdc42/Rac)-activated kinase 2)
- parp1 (poly(ADP-ribose) polymerase 1)
- pdgfb (platelet derived growth factor subunit B)
- ptgds (prostaglandin D2 synthase)
- ptger2 (prostaglandin E receptor 2)
- relb (v-rel avian reticuloendotheliosis viral oncogene homolog B)
- romo1 (reactive oxygen species modulator 1)
- scnn1a (sodium channel, non voltage gated 1 alpha subunit)
- scnn1b (sodium channel, non voltage gated 1 beta subunit)
- scnn1g (sodium channel, non voltage gated 1 gamma subunit)
- sell (selectin L)
- serpine1 (serpin peptidase inhibitor, clade E (nexin, plasminogen activator inhibitor type 1), member 1)
- skil (SKI-like proto-oncogene)
- sod2 (superoxide dismutase 2)
- tbx18 (T-box 18)
- tbxas1 (thromboxane A synthase 1)
- tgfb1 (transforming growth factor beta 1)
- timd4 (T cell immunoglobulin and mucin domain containing 4)
- timp1 (TIMP metallopeptidase inhibitor 1)
- tnf (tumor necrosis factor)
- tnfrsf1a (TNF receptor superfamily member 1A)
